DPM1 (Homo sapiens): relations recorded in curated interaction databases

DPM1 interacts with AAR2 (BioGRID) [PMID 28515276]; AATK (IntAct/BioGRID) [PMID 25852190]; ACE2 (BioGRID) [PMID 34709727]; ALK (IntAct/BioGRID) [PMID 35384245]; AMBRA1 (BioGRID) [PMID 30166453]; ANKRD55 (BioGRID) [PMID 31620119]; APP (IntAct) [PMID 30664241]; ARAF (IntAct/BioGRID) [PMID 25852190, 29777862]; ARNT (BioGRID) [PMID 27684187]; ASXL1 (BioGRID) [PMID 32683582]; ATG16L1 (BioGRID) [PMID 30196744]; ATP1A1 (BioGRID) [PMID 35681168]; ATXN3 (BioGRID) [PMID 30455355]; AURKAIP1 (IntAct/BioGRID) [PMID 29568061]; AURKB (IntAct/BioGRID) [PMID 29568061, 31586073]; AXL (IntAct/BioGRID) [PMID 35384245]; BCAR1 (IntAct) [PMID 28007913]; BCKDK (IntAct/BioGRID) [PMID 32707033]; BCL2L14 (IntAct/BioGRID) [PMID 30833792]; BET1 (IntAct/BioGRID) [PMID 29568061]; BIN1 (IntAct) [PMID 31413325]; BIRC3 (BioGRID) [PMID 30948266]; BMI1 (IntAct/BioGRID) [PMID 24457600, 34316702]; BRD1 (BioGRID) [PMID 31753913]; BRD7 (BioGRID) [PMID 30940648].
DPM1 interacts with BRF2 (IntAct/BioGRID) [PMID 17353931]; BSG (BioGRID) [PMID 33961781]; BST2 (IntAct/BioGRID) [PMID 30833792]; CAMK2D (IntAct/BioGRID) [PMID 32707033]; CBX4 (IntAct/BioGRID) [PMID 27705803]; CCNF (BioGRID) [PMID 36114006]; CDC42 (BioGRID) [PMID 31871319]; CDK7 (BioGRID) [PMID 36042349]; CFTR (IntAct/BioGRID) [PMID 26618866, 31324722, 36012204]; CIAO1 (IntAct) [PMID 17353931]; CIC (BioGRID) [PMID 29844126]; CIT (BioGRID) [PMID 31586073]; CLN3 (BioGRID) [PMID 23464991]; CLPP (BioGRID) [PMID 32628020]; CLUAP1 (BioGRID) [PMID 29615496]; CTSS (BioGRID) [PMID 34709727]; CUL3 (BioGRID) [PMID 35563538]; DDR2 (IntAct/BioGRID) [PMID 35384245]; DDRGK1 (BioGRID) [PMID 32807901]; DOT1L (BioGRID) [PMID 35850772]; DPM2 (IntAct/BioGRID/HPRD) [PMID 10835346]; DPM3 (IntAct/BioGRID/HPRD) [PMID 10835346, 10944123, 16280320, 23856421]; E2F1 (BIND) [PMID 12808131]; EFTUD2 (BioGRID) [PMID 28515276]; EGFR (BioGRID) [PMID 24797263].
DPM1 interacts with EGLN3 (BioGRID) [PMID 26972000]; ELK1 (IntAct/BioGRID) [PMID 31980649]; EP300 (BioGRID) [PMID 33742100]; ESR2 (BioGRID) [PMID 29509190]; FAS (BioGRID) [PMID 34917906]; FBXO6 (BioGRID) [PMID 22268729]; FBXW7 (BioGRID) [PMID 25720964, 29346117, 33658012]; FGFR3 (IntAct/BioGRID) [PMID 35384245]; FLT1 (IntAct/BioGRID) [PMID 35384245]; FLT3 (IntAct/BioGRID) [PMID 35384245]; FLT4 (IntAct/BioGRID) [PMID 35384245]; FOXA1 (BioGRID) [PMID 30572598]; FZR1 (BioGRID) [PMID 33306668]; GABRA1 (BioGRID) [PMID 36030824]; GRWD1 (BioGRID) [PMID 29991511]; H4C1 (BioGRID) [PMID 30804502]; H4C11 (BioGRID) [PMID 30804502]; H4C12 (BioGRID) [PMID 30804502]; H4C13 (BioGRID) [PMID 30804502]; H4C14 (BioGRID) [PMID 30804502]; H4C15 (BioGRID) [PMID 30804502]; H4C16 (BioGRID) [PMID 30804502]; H4C2 (BioGRID) [PMID 30804502]; H4C3 (BioGRID) [PMID 30804502]; H4C4 (BioGRID) [PMID 30804502].
DPM1 interacts with H4C5 (BioGRID) [PMID 30804502]; H4C6 (BioGRID) [PMID 30804502]; H4C8 (BioGRID) [PMID 30804502]; H4C9 (BioGRID) [PMID 30804502]; HDAC6 (BioGRID) [PMID 35676659]; HIF1A (BioGRID) [PMID 27320910]; HIF1AN (BioGRID) [PMID 26972000]; HNF4A (BIND) [PMID 14988562]; HSF1 (BioGRID) [PMID 36339263]; HUWE1 (BioGRID) [PMID 25147182]; IGF1R (IntAct/BioGRID) [PMID 35384245]; ILK (IntAct/BioGRID) [PMID 17353931, 23455922, 25852190]; JUN (IntAct) [PMID 25609649]; KIF14 (BioGRID) [PMID 31586073]; KLF16 (IntAct/BioGRID) [PMID 35140242]; LATS1 (BioGRID) [PMID 35941108]; LMBR1L (BioGRID) [PMID 31073040]; LRRK2 (IntAct) [PMID 31046837]; MAGED1 (IntAct) [PMID 17353931]; MAP3K14 (IntAct/BioGRID) [PMID 31980649]; MAPK7 (IntAct/BioGRID) [PMID 31980649]; MAX (BIND) [PMID 12808131]; MCM2 (BioGRID) [PMID 25963833]; MEN1 (BioGRID) [PMID 35850772]; MEOX2 (BioGRID) [PMID 32296183].
DPM1 interacts with MERTK (IntAct/BioGRID) [PMID 35384245]; MIDEAS (IntAct/BioGRID) [PMID 26496610]; MTNR1A (HPRD) [PMID 17215244]; MYC (BIND/IntAct/BioGRID) [PMID 12808131, 17314511, 21150319, 29467282]; MYCN (BioGRID) [PMID 35013218]; NCAPD3 (IntAct) [PMID 29028794]; NFKB1 (IntAct/BioGRID) [PMID 25609649, 27609421]; NR2C2 (BioGRID) [PMID 30463901]; NTRK1 (IntAct/BioGRID) [PMID 25921289, 35384245]; NTRK3 (IntAct/BioGRID) [PMID 35384245]; P2RY6 (IntAct/BioGRID) [PMID 30833792]; PAK1 (IntAct/BioGRID) [PMID 31980649]; PHB1 (BioGRID) [PMID 27025967]; PHF12 (BioGRID) [PMID 26841866]; PHLDA3 (IntAct) [PMID 17353931]; PLEKHA4 (BioGRID) [PMID 31091453]; PPP1R14B (BioGRID) [PMID 36484700]; PRKCI (IntAct/BioGRID) [PMID 31980649]; PRKN (BioGRID) [PMID 32929329, 35256949]; PRNP (BioGRID) [PMID 36543142]; PRPF8 (BioGRID) [PMID 28515276]; PTEN (BioGRID) [PMID 31685992]; PTP4A3 (IntAct) [PMID 17353931]; PXN (IntAct/BioGRID) [PMID 31980649]; RAB9A (IntAct/BioGRID) [PMID 29568061].
DPM1 interacts with RAF1 (IntAct/BioGRID) [PMID 31980649, 36244648]; RB1CC1 (BioGRID) [PMID 34226595]; RC3H2 (BioGRID) [PMID 30209976]; RECQL4 (BioGRID) [PMID 29229926]; RHOA (BioGRID) [PMID 31871319]; RHOF (BioGRID) [PMID 31871319]; RHOH (BioGRID) [PMID 31871319]; RHOJ (BioGRID) [PMID 31871319]; RIPK4 (IntAct/BioGRID) [PMID 26972000]; RND2 (BioGRID) [PMID 31871319]; ROS1 (IntAct/BioGRID) [PMID 35384245]; RRP1B (IntAct) [PMID 20926688]; RUFY1 (BioGRID) [PMID 36282215]; SKA3 (BioGRID) [PMID 33106477]; SLC16A11 (IntAct) [PMID 28666119]; SLC25A28 (IntAct/BioGRID) [PMID 30833792]; SNCA (BioGRID) [PMID 36634849]; SOCS1 (IntAct/BioGRID) [PMID 31980649]; SOX2 (BioGRID) [PMID 34732716]; SPHK1 (IntAct) [PMID 25216046]; SPRTN (BioGRID) [PMID 33567341]; STUB1 (BioGRID) [PMID 16280320]; TAF1 (BIND) [PMID 12808131]; TBC1D32 (BioGRID) [PMID 32060556]; TDO2 (IntAct/BioGRID) [PMID 25416956, 25910212].
DPM1 interacts with TES (BioGRID) [PMID 28378594]; TFCP2 (BioGRID) [PMID 31501420]; TGOLN2 (IntAct/BioGRID) [PMID 29568061]; TIAM1 (IntAct) [PMID 35914814]; TIPARP (BioGRID) [PMID 35439318]; TMED10 (BioGRID) [PMID 35271311]; TMPO (BioGRID) [PMID 28902428]; TNFRSF14 (IntAct) [PMID 17353931]; TOMM22 (IntAct/BioGRID) [PMID 29568061]; TRIM14 (BioGRID) [PMID 29053956]; TRIM28 (BioGRID) [PMID 29955894]; TRIM67 (BioGRID) [PMID 36215168]; TSC22D1 (IntAct) [PMID 17353931]; TUBA1A (IntAct/BioGRID) [PMID 29568061]; TUBG1 (IntAct/BioGRID) [PMID 26496610]; UFL1 (BioGRID) [PMID 32807901]; UNC93B1 (IntAct/BioGRID) [PMID 30833792]; VIRMA (BioGRID) [PMID 29507755]; WWOX (BioGRID) [PMID 30619736]; WWP2 (BioGRID) [PMID 25071155, 31048545]; YAP1 (BioGRID) [PMID 31501420]; ZBTB16 (IntAct/BioGRID/HPRD) [PMID 16169070]; ZC3H18 (BioGRID) [PMID 29298432]; ZRANB1 (BioGRID) [PMID 35944360].
DPM1 is in a complex with DPM2 (IntAct/CORUM) [PMID 10835346, 14681455, 28616799]; DPM3 (IntAct/CORUM) [PMID 10835346, 14681455, 28616799].